# germ cell compartment large WBPhenotype:0001975

Organism: Caenorhabditis elegans
Source: WormEnrichr library RNAi Phenotypes WormBase 2018
Set type: genes associated with a phenotype

Genes (27):
- atln-1 (GB1/RHD3-type G domain-containing protein)
- bud-31 (Protein BUD31 homolog)
- ccm-3 (Programmed cell death protein 10 homolog)
- cct-7 (T-complex protein 1 subunit eta)
- cct-8 (CCT-theta;T-complex protein 1 subunit theta)
- cdc-25.1 (M-phase inducer phosphatase cdc-25.1)
- cgh-1 (ATP-dependent RNA helicase cgh-1)
- copb-2 (putative coatomer subunit beta')
- copd-1 (putative coatomer subunit delta)
- gck-1 (Germinal center kinase 1;non-specific serine/threonine protein kinase)
- gld-2 (Poly(A) RNA polymerase gld-2;polynucleotide adenylyltransferase)
- hsp-1 (Heat shock protein hsp-1)
- ifet-1 (Translational repressor ifet-1)
- mog-7 (GCF C-terminal domain-containing protein)
- noca-1 (Non-centrosomal microtubule array protein 1)
- npp-10 (Nuclear pore complex protein Nup98)
- npp-7 (RanBP2-type domain-containing protein)
- nud-1 (Nuclear migration protein nudC)
- oops-1 (OOcyte Partner of Spe-11 (oops-1))
- paa-1 (putative serine/threonine-protein phosphatase PP2A regulatory subunit)
- rga-3 (Rho-GAP domain-containing protein)
- sec-23 (Protein transport protein SEC23)
- sec-24.1 (Protein transport protein Sec24C)
- snr-1 (Small nuclear ribonucleoprotein Sm D3)
- stt-3 (Dolichyl-diphosphooligosaccharide--protein glycosyltransferase subunit stt-3)
- tads-1 (Replication termination factor 2)
- tbg-1 (Tubulin gamma chain)
